Relations of Homo sapiens FCGR2A in curated interaction databases, through Pathway Commons

FCGR2A interacts with ADAM33 (BioGRID) [PMID 32296183]; ADPRS (BioGRID) [PMID 26186194]; AGFG1 (BioGRID) [PMID 26186194, 33961781]; AGPAT4 (IntAct/BioGRID) [PMID 32296183]; APEX1 (IntAct/BioGRID) [PMID 26186194, 28514442, 33961781]; ARPIN (BioGRID) [PMID 26186194]; BID (BioGRID) [PMID 26186194, 33961781]; BIN1 (BioGRID) [PMID 31211444]; BLK (HPRD) [PMID 8756631]; BLVRB (IntAct/BioGRID) [PMID 26186194, 28514442]; CBL (BioGRID) [PMID 19201892]; CDIPT (IntAct/BioGRID) [PMID 32296183]; CHMP4A (BioGRID) [PMID 33961781]; CMTM5 (IntAct/BioGRID) [PMID 32296183]; CRP (IntAct/HPRD) [PMID 10675363, 17785206]; CRYAB (BioGRID) [PMID 21357544]; CSGALNACT2 (IntAct/BioGRID) [PMID 32296183]; CXCL9 (IntAct/BioGRID) [PMID 32296183]; EEA1 (IntAct/BioGRID) [PMID 26186194, 28514442]; EFHD2 (BioGRID) [PMID 33961781]; FAHD2A (IntAct/BioGRID) [PMID 26186194, 28514442]; FCGR2B (IntAct/BioGRID) [PMID 26186194, 28514442, 33961781]; FCGR2C (IntAct/BioGRID) [PMID 26186194, 28514442, 33961781]; FXYD3 (IntAct/BioGRID) [PMID 32296183]; FYN (HPRD) [PMID 8756631].
FCGR2A interacts with GIMAP1 (IntAct/BioGRID) [PMID 32296183]; GRB2 (BioGRID) [PMID 11453982]; HCK (HPRD) [PMID 9268059]; ITGA4 (BioGRID) [PMID 22623428]; LAT (BioGRID/HPRD) [PMID 10781611]; LGALS3 (BioGRID/HPRD) [PMID 10704522]; LYN (BioGRID/HPRD) [PMID 8756631, 9268059]; MIP (IntAct/BioGRID) [PMID 32296183]; NFYC (BioGRID) [PMID 26186194]; NSG1 (IntAct/BioGRID) [PMID 32296183]; PIK3R1 (BioGRID/HPRD) [PMID 8631888, 9268059]; PLPBP (IntAct/BioGRID) [PMID 26186194, 28514442]; PLS1 (IntAct/BioGRID) [PMID 26186194, 28514442, 33961781]; PPP3R1 (IntAct/BioGRID) [PMID 26186194, 28514442, 33961781]; PRTFDC1 (IntAct/BioGRID) [PMID 26186194, 28514442]; PTPN11 (IntAct/BioGRID) [PMID 26186194, 28514442, 33961781]; SCRN1 (BioGRID) [PMID 33961781]; SERP2 (IntAct/BioGRID) [PMID 32296183]; SHC1 (HPRD) [PMID 10382761]; STAMBP (BioGRID) [PMID 33961781]; SYK (IntAct/BioGRID/HPRD) [PMID 7487883, 8756631, 9268059, 11141335]; TES (IntAct/BioGRID) [PMID 28514442, 33961781]; TRIM21 (BioGRID) [PMID 17118455]; UBE2D2 (BioGRID) [PMID 26186194]; UBQLN1 (IntAct/BioGRID) [PMID 25416956].
FCGR2A interacts with UPK2 (IntAct/BioGRID) [PMID 32296183]; WFDC2 (HPRD) [PMID 9295288].